Organism: Homo sapiens
Source: Enrichr library PFOCR Pathways 2023
Set type: genes read from a pathway figure of a published paper
Resource: https://pfocr.wikipathways.org/

Genes (13):
- TSC2 (TSC complex subunit 2)
- PLP2 (proteolipid protein 2)
- SYK (spleen associated tyrosine kinase)
- MTOR (mechanistic target of rapamycin kinase)
- PDK1 (pyruvate dehydrogenase kinase 1)
- DEPTOR (DEP domain containing MTOR interacting protein)
- TSC1 (TSC complex subunit 1)
- SRC (SRC proto-oncogene, non-receptor tyrosine kinase)
- BAD (BCL2 associated agonist of cell death)
- RHEB (Ras homolog, mTORC1 binding)
- EIF4E (eukaryotic translation initiation factor 4E)
- PTEN (phosphatase and tensin homolog)
- IRS1 (insulin receptor substrate 1)

Set: PMC7215987 F2
Study: PMC7215987
